# Cancer cell, Undefined, Primary Central Nervous System Lymphoma

Organism: Homo sapiens
Source: CellMarker 2.0
Tissue: Undefined
Condition: Primary Central Nervous System Lymphoma

Marker genes (1):
- MS4A1 (membrane spanning 4-domains A1): reported as CD20; experiment (PMID 28415725)

Cell Ontology: CL:0001064
Papers: Stat3-positive tumor cells contribute to vessels neoformation in primary central nervous system lymphoma. Oncotarget 2017 (PMID 28415725)
